Organism: Canis lupus familiaris
Source: Gene Ontology annotations
Aspect: molecular function
Evidence codes: IBA biological aspect of ancestor; IEA electronic annotation; ISS sequence or structural similarity

Genes annotated directly (6):
- MAOB (monoamine oxidase B): enables, IEA; ISS
- AOC2 (amine oxidase copper containing 2): enables, IEA; IBA
- MAOA (monoamine oxidase A): enables, IEA; IBA; ISS
- A0A8I3N2E3: enables, IEA
- AOC3 (amine oxidase copper containing 3): enables, IEA
- A0A8I3MTP2: enables, IEA

Further genes annotated to more specific terms (4):
DAO, DDO, IL4I1, LOC482436

GO term: primary methylamine oxidase activity
Catalysis of the reaction: a primary methyl amine + H2O + O2 = an aldehyde + H2O2 + NH4+.
Identifier: GO:0008131
Synonyms: primary-amine:oxygen oxidoreductase (deaminating) activity
Parent terms: is a monoamine oxidase activity
Child terms with annotated genes: L-amino-acid oxidase activity (2); D-amino-acid oxidase activity (2)
